Gene set: GOBP_INTRACELLULAR_GLUCOSE_HOMEOSTASIS
Species: Mus musculus
Database: MSigDB 2026.2.Mm, GO biological process
Description: intracellular glucose homeostasis
Exact source: GO:0001678

Members (227):
Ins1, Lrrc8d, Hk2, Gprc6a, Atg7, Mir410, Ptpmt1, Hkdc1, Fcor, Fkbp1b, Dynll1, Trpm4, Cartpt, Oprk1, Eny2, Prkn, Ang2, Mup1, Gas6, Zbed6, Pde8b, Gnas, Nmur1, Col1a1, Foxk2,
Pih1d1, Aldoa, Ngfr, Nr1d1, Ccdc186, Gpr39, Slc9b2, Pla2g6, Cacng4, Cdk16, C2cd2l, Adcy8, Ppp3ca, Igf1, Nr1h4, Mup3, Hnf1a, Slc2a2, Hk3, Gpr68, Gpr27, Efna5, Myt1, Cga, Fshb,
Agt, Ager, Tgs1, Hif1a, Aqp4, Grk2, Icam1, Mir27a, Ptprn2, Cyba, Myh9, Zbtb20, Hmgn3, Fshr, Alms1, Slc29a1, Tcf7l2, Mup2, Kcnb1, Irs2, Stxbp4, Smarca4, Pde3b, Vsnl1, Igf1r,
Atf2, Tcam1, Tiam1, Nppa, Nmu, Kcnk16, Sri, Tbc1d1, Map4k4, Brsk2, Kcnj11, Bad, Tunar, Mpc2, Rab11fip2, Mir130a, Ncoa6, Stx4a, Adra2a, Ogt, Tgfb1, Prkaa1, Mrgpre, Prkaa2, Raf1,
Ghrhr, Prkaca, Lin28a, Aacs, Hmgcr, Foxk1, Neurod1, Rack1, Klf7, Gata4, Mir200a, Ptprn, Pde4c, Nucks1, Pik3r1, Kif5b, Pck1, Selenot, Pim3, Abca12, Xbp1, Rfx6, Sin3a, Rab11fip5, Gcg,
Hcfc1, Osbp, Fto, Smad3, Usf2, Baiap3, Gclc, Gclm, Endog, Abcc8, Usf1, Mir532, Ppp3cb, Rptor, Jagn1, Ncf1, Ndufaf2, Rab11b, Sirt1, Crh, Trpm5, Rac1, Foxa2, Smarcb1, Gckr,
Gpx1, Foxo3, Cacna2d1, Epha5, Mup11, Gper1, Mlxipl, Cacna1d, Vcam1, Cacna1c, Sox4, Crhr2, Smad4, Unc13b, Slc12a7, Sybu, Mir192, Mir337, Lrp5, Mup5, Lrrc8a, Stxbp3, Casr, Tra2b, Nptx1,
Trpa1, Slc25a12, Nrxn1, Serpinf1, Ucp2, Nadk, Srf, Lepr, Mup4, Kat5, Foxa3, Rbm4, Rab34, Slc39a14, Ern1, Ppard, Arrb1, Piwil4, Abcg1, Klf15, Pik3r2, Mir369, Sidt2, Trem2, Prkce,
Ccl2, Oxct1, Birc5, Slc12a6, Pck2, C1qtnf12, Lrp1, Pik3ca, Mir320, Adcy5, Gpld1, Gck, Syt13, Ghrl, Camp, Syt4, Pax2, Star, Pde1c, Mir379, Hk1, Apoc3, Cpe, Camk2n1, Cyp7a1,
Cacna1e, Pdx1
